microRNA set: Tspyl5
Species: Mus musculus
Database: miEAA, miRTarBase mature

microRNAs (4):
mmu-miR-129-5p, mmu-miR-1897-5p, mmu-miR-3470b, mmu-miR-713
